Organism: Homo sapiens
Source: Harmonizome dataset DepMap CRISPR Gene Dependency
Set type: cell line
Association: gene-cell line associations by sensitivity of cell line to gene knockdown
Measurement: relative cell proliferation

Genes (305):
FBXL12, ERCC8, SPARC, PPFIA1, PGLYRP4, RHNO1, TAPBPL, ZNF625, GPR25, APBB1, ACKR5, RGS16, CYP1A1, PITPNC1, FADS2, TTC17, IGFN1, FAM186B, SMARCA2, ENOX2, RANBP3L, TEAD4, ASXL1, CYP27C1, IGFALS,
MS4A4A, DNAJB13, IGDCC4, WDFY3, RBM3, ZBED3, ASF1B, TMEM79, RETREG3, ERBIN, ERAP1, CHRFAM7A, PRKCH, GIMAP4, SYNGR4, OR4E2, EHBP1L1, RNASE8, MYL6B, TCHHL1, FTCD, CHP1, ZFP90, GOSR1, MFAP3L,
IPO4, WFDC8, TRIM60, IL17REL, THEM4, NRL, TEX9, FIRRM, PABPC1L, GALNTL6, ATAD2, MS4A15, OAZ2, DMAC2L, ASTE1, SLC43A1, UACA, SYT7, CREB3L2, ZNF589, TMEM158, DHRS13, ANXA7, GMIP, CHCHD5,
NPAS2, PRKAG1, SLC19A2, PLA2G12B, KLHL28, PACS1, CALCRL, ACTR5, NAXE, CNNM1, CCS, YPEL4, TUBB6, FHL1, H2AP, GPATCH3, SCMH1, TTC24, ARID5A, G6PD, IGSF22, TATDN2, MRPL30, RD3, JPH4,
DLG4, HSPA13, PBX4, HORMAD1, SLC25A44, CYP19A1, ZNF682, ZNF33A, ALDH9A1, INSC, GABRR1, RNF115, NUPR1, PCED1B, OR4D9, FAM78B, NCKAP5L, UBASH3A, C1orf52, TMEM71, MKNK1, TMEM267, TEX35, EXTL3, BICDL2,
ZNF619, TMT1B, NMNAT2, ST6GALNAC1, ZNF511, VWA7, XCL1, DIPK1A, RHOT2, C5orf52, EXT2, SNX32, GTPBP8, AGK, HSPA2, KRTAP19-1, RGMB, PIAS3, ASNSD1, CSF1, FAAH, ZC3H10, SLC26A9, H3C11, SYNPO2,
ANKS1B, RCSD1, AQP5, SEPHS1, SLC45A3, MINDY1, SLC7A9, GTF3C6, MRGPRX1, GRAMD1A, ZNF707, ADAM21, LAD1, FADS6, OR52E8, SLC35A5, RDH5, OR5K1, LCE2D, CLDN12, VDR, C1QL4, FHIP1B, MMRN1, TEAD1,
FAM89B, TRPT1, ZNF554, PLAUR, FGFR1, KHDC1, FASN, FAM13A, TM9SF4, GPR17, H3C12, RUSC1, LRRD1, TRIP13, ST6GALNAC6, ADAMTSL4, CCL28, ENTPD7, MTIF2, ZNF200, ACACA, TBX18, SPTA1, TOMM70, TIPE2,
ZNF468, UBE4B, ZNF366, WNT8A, PAK4, COG2, AMZ2, FAM131C, SLC25A37, FMNL3, TRIM46, SHISA9, CCDC166, BGLAP, CYP26A1, KLHDC8A, WASHC2C, CELF3, RBM6, PI16, PGAP2, HAPLN4, IL15RA, TTC34, ROPN1,
DVL2, SLC27A1, HTR3C, SRARP, CPNE1, AMN, ZNF415, ADGRB3, TAC4, PRRT3, FLNA, ADGRV1, KLHDC9, ZNF443, DUSP12, TOPORS, FOXO3B, SREBF1, TMEM231, OR5A1, ADCK2, TPM2, NDUFAF2, ATMIN, CHP2,
SH3BGR, BMPR1A, TTC5, B3GAT3, PHLDB2, IKZF4, GEN1, RIPOR1, SLC35G1, ZNF331, DPP10, ANP32D, KLHL20, TMCO6, SELENBP1, RERE, ARTN, CEPT1, KDM7A, DNAJA4, MEI4, BLTP2, HAX1, KRT78, ZFYVE1,
SLC6A9, EXTL2, PPM1J, IQCN, CCNB1IP1, MYBPH, PITRM1, PRRC1, HAPLN2, SNTB1, ELMOD3, HEATR6, DNASE1L2, DALRD3, CD300E, RBM18, GNG3, HSD17B12, PLAAT5, ELOVL4, CIP2A, ZDHHC16, CAPN14, GSTK1, TJP2,
ZBTB39, RCOR2, MAP3K12, TRMT6, SNN

Set: ACCMESO1
Pleural Mesothelioma, Epithelioid Type cell line (Cancer Dependency Map)
Link: https://depmap.org/portal/cell_line/ACH-000086
